central nervous system projection neuron axonogenesis
Danio rerio, Gene Ontology annotations

Generation of a long process of a CNS neuron, that carries efferent (outgoing) action potentials from the cell body towards target cells in a different central nervous system region.

Identifier: GO:0021952
Parent terms: is a central nervous system neuron axonogenesis
Child terms with annotated genes: anterior commissure morphogenesis (3); posterior commissure morphogenesis (2)
Aspect: biological process
Evidence codes: IBA biological aspect of ancestor; IGI genetic interaction; IMP mutant phenotype; ISS sequence or structural similarity

Genes annotated directly (10):
- coro1a (coronin 1A): acts upstream of or within, IMP PMID:22566537
- dcc (DCC netrin 1 receptor): acts upstream of or within, IMP PMID:22956848
- kctd13 (potassium channel tetramerization domain containing 13): acts upstream of or within, IMP PMID:22566537
- kif22 (kinesin family member 22): acts upstream of or within, IMP PMID:22566537
- kifbp (kinesin family binding protein): acts upstream of or within, IMP PMID:18192286; IMP PMID:27716830 | involved in, IBA
- mapk3 (mitogen-activated protein kinase 3): acts upstream of or within, IMP PMID:22566537
- mycbp2 (MYC binding protein 2): involved in, ISS
- ppp4ca (protein phosphatase 4, catalytic subunit a): acts upstream of or within, IMP PMID:22566537
- slit3 (slit homolog 3 (Drosophila)): acts upstream of or within, IGI with ZFIN:ZDB-MRPHLNO-050927-2, ZFIN:ZDB-MRPHLNO-050927-3 PMID:22956848; IMP PMID:22956848
- tlcd3ba (TLC domain containing 3Ba): acts upstream of or within, IMP PMID:22566537

Further genes annotated to more specific terms (2):
dpysl2b, klc1a
